# galactolipase activity

Organism: Mus musculus
Source: Gene Ontology annotations
Aspect: molecular function
Evidence codes: IBA biological aspect of ancestor; IEA electronic annotation; ISO sequence orthology; ISS sequence or structural similarity

Catalysis of the reaction: a 1,2-diacyl-3-O-(beta-D-galactosyl)-sn-glycerol + 2 H2O = 3-beta-D-galactosyl-sn-glycerol + 2 a fatty acid + 2 H+.

Genes annotated directly (1):
- Pnliprp2 (pancreatic lipase-related protein 2): enables, IEA; ISS; IBA; ISO

Identifier: GO:0047714
Parent terms: is a lipase activity; is a carboxylic ester hydrolase activity
